# Oviduct (part 1 of 4)

Organism: Homo sapiens
Source: Enrichr library Jensen TISSUES
Set type: genes or proteins expressed in a tissue or cell type
Resource: http://tissues.jensenlab.org/

Genes (12224):
WDR72, DEFB133, BST1, MISP, DEFB107B, KPRP, TCF7L2, HNRNPM, TBCD, GATB, SLC38A7, UCN3, TMX2, NUDT2, DBR1, USP21, FAM149B1, GSG1L, CLEC4F, GMFB, FGFR4, SEMA6A, STXBP6, ZFP42, CNTD1,
ZDHHC8, MAGOHB, ECI2, PAXBP1, VWA8, LPP, PTGFRN, MPHOSPH8, CBX8, MIX23, CCDC88C, OSBP, C19orf44, GMPPA, C17orf78, AK2, KIF20B, UBL7, ZNF207, KIAA1614, SPANXN4, CLYBL, FSD1L, KBTBD12, KCNQ1,
BCAP29, ALKAL1, PRTN3, C2orf80, USF1, POMT2, ZNF606, RASL11A, ZNF565, LSM11, MRTFA, PRSS8, CBFA2T2, VPS35, FCRL5, AATF, SRY, ODF2L, MCM4, TNFRSF21, LPAR3, TDG, FAM186B, USP17L13, NCAM2,
PLOD1, HDAC10, PIGG, TCP10L2, PSMD10, TNNI2, SLC4A4, ZC3H11A, CD99L2, LRRC63, SPMIP3, PDE2A, ARG1, APLF, FLNB, CEP85L, SURF2, GANC, LMF2, CLNK, NAXE, S100PBP, ATP1B3, ZFYVE27, RAB14,
WDR59, DDX53, ANKLE2, SHARPIN, SMG8, MS4A4E, ZNF592, AKR1D1, P2RX2, GRIK2, CIDEC, MEX3D, RPS29, SCP2, AGAP4, MND1, MMRN2, TTLL6, PCDHB11, POLR2J, ASPSCR1, CT83, TBK1, PTCHD1, ARL2,
SSC5D, NMI, BCL2L2, GAA, ZNF485, POLA1, CTU1, GLRX5, SLC15A5, SLC4A7, FOXD4, WNK2, ITGB5, SGO2, SMDT1, KLHL5, AVEN, H2BC9, ZFR2, SNF8, SEMA4D, PRXL2C, ACTG1, TEX29, GSTM2,
UPK3B, USP34, ABHD14B, MCOLN1, LRRIQ4, FRMD5, S1PR3, SNX19, ZNF766, SLC9C1, TAF15, BLMH, CFDP1, MOGAT1, VSTM2L, GPRC5C, TJP1, CDC42EP5, LSM6, GP6, CT45A5, SKA1, WDR73, C9orf78, MEAF6,
RILP, MYH10, SRSF5, ARHGAP19, RAB5A, LOC100653515, ATG4B, DPH7, ANKK1, CUL9, BCAT2, PABPC1, NAMPT, TEF, SIPA1, SEMA3E, KLHL25, NUDT15, SPDL1, MSS51, FAM217B, RAB31, LTV1, SRSF2, CNKSR1,
MYORG, Q86TS6, PNPLA4, NIM1K, EIF3F, PPP2R2D, HGH1, NTMT2, NEK3, GOLIM4, CTSF, SLITRK3, YWHAQ, TERF2, NDUFAB1, Q9P1L5, TJAP1, MORF4L2, HSP90B1, ZWILCH, GLI3, SLC16A3, TBX3, CCDC106, C4orf17,
NEURL2, CROCC, ZNF471, S100Z, IGDCC4, PLAAT2, ORAI2, DPPA2, MYLK, TNMD, HAUS6, SDHA, HEBP2, DHH, RPL32, HSD17B6, NOXA1, TUBGCP2, CDK12, PALM3, HEXIM1, WDR62, MYCBPAP, LRG1, RNF19B,
SYNGR1, KRTAP20-3, A4GALT, ZNF320, SCYL2, PDE3A, CAGE1, TARBP2, BLTP2, MEIOB, UBA7, UBE2D4, SLC13A1, CGREF1, PIANP, SEC16B, LRRC49, CASP7, HENMT1, UCP3, XPO6, TCF20, DNPEP, TRIM23, SHISA5,
ESPN, ALG13, CAPN9, PSMC4, HYOU1, UBXN11, ABTB2, PSAPL1, TUBA1A, RRAGC, KRT71, FBXW5, SRRM3, PUM2, ANAPC13, TMEM116, TXLNA, MT-CO2, HEXD, LMCD1, NUDT17, ATXN2, ACACB, HAUS3, POLQ,
MGRN1, TUBA1B, CDC42EP2, TPD52, GLRX, TRIM28, NSMF, CHCHD1, IHO1, WSCD1, FAM120B, MCF2L, MKI67, CSNK1D, RSPO2, LRRC27, SPMIP6, RBFOX2, VWA3B, ALDH9A1, JPH3, ZNF248, CASQ2, TGFBR1, CDH23,
RNASE2, DDOST, SIK1, NOMO2, AKR1C1, PAX8, CLEC7A, YJU2, TRIM47, CPE, PAPOLB, ACTRT2, CAMK2G, ALMS1, CFAP90, HDDC2, BLVRB, PLAAT1, PSMC2, FLT1, MYCBP, CHPF, IPO8, WDR13, HEPN1,
LBX1, FGF19, LANCL1, ATF6, RPRML, AR, ZNF496, USP46, NRG2, FADS6, ZNF837, TIMM23B, KIAA1549L, SLC16A6, TRAF3IP2, CCDC87, DPP7, DAB2, TCF3, SAMD14, HMGN1, CASK, TOP3A, RHOBTB3, FAHD1,
RRM1, NDUFA3, SPATA31F1, PRDM5, MRPS10, CACNG1, CYP2U1, GIT2, KCNN3, MORN1, ZNF513, EDF1, NXT2, ATG101, UTP11, MRPL15, KCNJ5-AS1, TMEM219, ENPP4, FSD1, SERPINA6, MC5R, TSLIG3A, ACHE, FUT2,
C19orf12, NUP35, KRTAP23-1, FIBCD1, LGI4, AKAP19, POLR3C, EGR4, SCNN1A, MYO9A, RPS14, UMPS, C1orf21, CNNM1, PHF8, FOXD4L6, AGRN, CPTP, GFM1, PHLPP1, KLK14, NXNL2, TTF1, SLC39A5, FDX1,
SLC6A5, PRSS36, LRRC73, NAIP, ZFP41, CHMP6, UBL4A, SPPL2A, LEMD2, CNNM4, MYL10, INTS10, SIRPD, TPX2, B3GNT9, GALP, GATC, SPTBN4, EIF4E3, GTF3C6, OPA1, PPP4R3A, PRM1, EPN3, HADH,
ASTN2, CFAP418, SPAG9, ALKBH2, ART4, TESMIN, PTPRT, ERGIC1, ZNF132, NCALD, ATG10, CXorf65, GGT1, NEU4, PPP4R4, COX5A, AGA, HDDC3, ZNF134, TSACC, PLCB2, MROH8, TRNAU1AP, ACADS, GATA2,
COLEC10, ENC1, NKPD1, GPM6B, PEX6, VMP1, HMGN5, DNAJC4, NPFFR1, FAM20B, ITGB2, TUSC3, TYK2, FAM32A, ZNF521, ESRP2, PDHA2, PURB, ABI3BP, NAA60, PHC2, KPNA1, PQBP1, EMC8, ARFGEF2,
SSH2, KRT20, KIF14, RAD9B, DNAJA4, ZNF641, GOLGA8Q, SGPP1, VCF1, MARCHF8, IGSF9, BICD2, ANAPC16, DPH5, SH3RF3, NRAS, MPND, PPP3CC, KIF20A, OTOP2, AKAP11, C3orf36, PTGR1, CSRNP2, HACD2,
VSIG8, HDAC1, DNASE1L2, TMEM131L, CLUL1, ACOT4, UBE2NL, SMIM8, SRRM5, SLC18B1, SS18L1, MOXD1, STYXL1, RASA2, POLR2J3, ALCAM, TXNDC9, NIPBL, LRIT2, MTX3, SENP7, SAT1, ODR4, OR5L1, PIK3R3,
UBE2H, PDYN, MANSC4, PAX6, GPR107, CCK, DNAL4, DNMT1, TMEM184B, VMA12, RICTOR, DIMT1, EIF2AK3, CALM1, CENPV, PLAUR, RBM4B, HOXA4, MDP1, CMTR2, UGGT2, ABCA12, POLDIP3, FAM13C, MMADHC,
HS6ST2, NPR2, AKIRIN1, LIMA1, RBP1, HNRNPUL1, CNOT3, CTH, PABPC5, B4GALT2, POGK, DNAH14, NUDT14, IRF1, APEH, AVPR2, CDC25B, MYL3, DIPK2B, PYROXD1, RBM15, POP4, APEX1, SERHL2, RAD54B,
LUZP1, GSTM5, DUSP28, C1orf56, NBL1, MAGEB1, CCDC137, EIF3B, GRP, ODAD1, PDPK1, MAN1A1, NDUFB5, MNAT1, ZNF396, CCDC8, Q86VG7, H2AC6, SRPRB, AOPEP, ENSA, SLC6A20, TNFRSF8, WEE2, AFF4,
FAM131B, SCN1A, HAUS1, ATP8A2, COBL, GIMAP8, GADD45GIP1, KLHL33, ZNF213, ZNF653, STEAP2, SLC9A1, CDR2L, DYDC2, SAC3D1, GRIP1, SNX6, C5AR2, RAB3GAP2, SMOX, DBN1, GGTLC2, FAT1, TAMALIN, ST3GAL1,
MYADML2, OR51T1, OAF, FARSB, SIRT1, KCND2, GNPTAB, CCDC92, TMEM205, TBC1D21, CD1E, CFAP96, PDCD5, SV2A, HOXC11, MASP2, PFN3, SEPHS1, ANKRD13A, AK8, ERGIC2, NME7, SPICE1, ZC3HC1, NR1H2,
SLC39A2, SMAGP, PLG, MERTK, ZCCHC7, MCM6, MTCL2, ACOT13, MDFIC, KRTAP3-2, OR2T11, CD79B, RNF10, KCNE3, GLIPR2, AMDHD2, TMPPE, KCNJ16, RAD23B, PTTG1IP, OR6B1, MTARC2, TAPBPL, ZNF165, UTS2,
ADARB1, DRC11, DHFR, CEP85, PEX3, TIGD4, NOMO3, SCTR, GDA, SPIRE1, NDUFAF5, C6orf163, LRP6, JDP2, STOML2, EBPL, CUL2, DQX1, LYRM7, EPB41L4B, SP1, DDI2, SP9, CAPN1, TYSND1,
PSMD3, REC8, TRAP1, SWT1, CFAP263, DLL3, PSMC1, TMC3, PRMT6, C15orf40, LINC02694, ZNF501, CSNK1A1, UBA5, MMEL1, PTPN20, H2AC17, OR2AK2, EME1, IL1R2, KCNIP1, ICMT, WSCD2, GCK, SMAD2,
RAVER1, RPAP3, VEGFD, CDCA8, FUT8, GPATCH1, SRBD1, TJP2, PTPN6, DTX4, BTBD7, Q9P1G6, YY2, KIF21B, ERMARD, CBX7, LL0XNC01-19D8, STK36, RNF126, CFAP276, ZC3HAV1, PPP2R5D, ASB7, FNDC1, ANKRD42,
DDX51, TMEM45A, SHC1, ADAMTS3, RAG2, ELP5, IQSEC1, TRMU, LDHD, PPP1R37, SLC16A7, UBE2Z, SKOR1, GADD45B, PRPF18, PRKAR1A, NR3C1, FGFBP2, TERB1, ACTBL2, FAM53B, GSK3A, HAND1, PRSS50, GBE1,
ATP8B3, NEK7, SLC35F5, ZDHHC6, DCAF11, COX18, ATP6V1H, PEX14, NDUFA13, LIN54, SSTR1, IFT54, PIGK, PHACTR2, HHAT, PPP1R27, MINAR2, WASF2, TBC1D1, NSDHL, BSCL2, PARVA, SESN3, ZNF83, GNAO1,
FN3K, NSUN2, EIF4EBP3, PWWP3B, ZNF142, CACHD1, GOLGB1, USP28, PRKAA1, ELAVL1, PDE1C, NBPF12, SRL, CEBPB, GOLGA7B, ASCC3, L1TD1, ABCF2, SHLD1, AIM2, RCC1, JAG1, BAP1, MYO1A, AIFM1,
KIR3DX1, CPSF6, PSD4, DHX35, PROKR2, GRAMD1A, TIAM1, NPFFR2, RBM43, OR5V1, ACSM5, IRAK1, ANO6, SV2B, EIF3E, CCAR1, Q6ZRK0, TELO2, SLC18A2, AOAH, SFN, OR52D1, PABPC4, TMPRSS11B, ANKIB1,
PGR, FEN1, SYT2, H3-3A, ACAA2, SDS, ACADVL, OR8U3, IL36RN, PKN3, SPINDOC, CAMK1G, TXNL1, CHAF1B, SYCP2L, SCAF1, HOPX, ENHO, IFFO2, TP63, AIDA, SCLT1, PATL1, NMT1, PROCA1,
XPC, BHMT, MT-CO3, PEX7, ANKRD30A, MIDN, AZGP1, TMC4, PIK3CD-AS1, SZRD1, P2RY14, HMOX2, AKAIN1, AVL9, ADGRB1, DDX10, LAMTOR4, CECR2, CPSF7, DNAH8, EEF1AKMT2, GABRQ, ANGPTL2, TSNAX, CNOT6L,
STK11, ACTR3C, TFDP1, ACAT1, C16orf96, PLXDC2, CAPN13, NDP, C2CD4C, ZNF79, INTS8, CAVIN3, SCN3A, GPCPD1, PIP5K1C, OTUD1, NUP85, KPNA5, CASP5, LRTM2, STAB1, MROH2A, PPP1R13L, ERH, AMTN,
SIRT7, CABCOCO1, BZW2, TNPO3, MAML2, SAE1, STAG3, PACSIN3, ZMAT2, NDUFA7, FGFR1OP2, BCO2, SPATS2, ZNF780A, ERP44, SOWAHB, ZNF530, C14orf39, BPIFC, EPCAM, PRDM2, EMP2, PSMA5, TPD52L1, ZMYM2,
AP3M2, TTI2, ZCWPW2, KLHDC3, ID4, MYCBP2, SHISAL1, RFX6, GGCT, CACTIN, PIP5K1B, CYP2A13, FREM2, ACP7, NEDD8, RPL24, WDR89, NFKBIZ, YLPM1, ZBED8L, HKDC1, ZNF341, ELOVL6, VPS25, GNAL,
GALNT18, MAP2K7, EGF, FDPS, CEP19, PLA2G5, PEAK1, ZNF211, FUBP1, RDH14, DDIT4, PEX19, UQCC6, E9PJI5, EFCAB13, ENO3, INSIG2, DNAJC21, MYO5C, NCF1, CIMAP1B, PEMT, MBD6, PLPPR3, ZNF180,
DYRK1A, ODF2, THOC7, ENAH, COL14A1, FAM182B, C1orf94, INTU, RAB41, RAD54L, TCP11L1, CLEC3A, SPAG4, SF3B3, CACNA1E, ARHGEF10L, CLDN6, IMPA1, DIS3, POLA2, PLS3, SNX18, LUC7L3, ELOVL3, ZW10,
COA3, NXPE3, ZBTB33, WDR91, SYNGR2, CRISPLD1, SQOR, TARS1, GMPPB, TIMMDC1, ASIC4, ZNF512B, MAP7, SLC7A10, AC002321, CDH20, MUM1, HSPB7, WIPI1, HOXD12, GARRE1, CCNO, UBE2J1, KCNJ4, LRSAM1,
TOPBP1, BCO1, AARS1, IGLON5, ARMC10, PCBP1, RFC4, BPHL, PCSK1, SORL1, PLEKHH3, MRGPRG, NDFIP2, GPR78, RBBP9, BROX, MLLT11, NPHP1, GPR31, TBC1D14, CCRL2, DCPH1, GALR2, HAUS7, AMER3,
TUBG2, PRMT2, EDNRB, C15orf62, RBM33, TMEM258, FCRL2, ZFP36, CDKL2, VEZT, FZD4, ME1, FMNL2, SYAP1, EMCN, CHTOP, JADE3, SARS2, REN, SMCO2, AP3B1, PSMG3, ZNF277, UBA2, H2AZ2,
LRRC37B, HOMER2, TEKT4, MSANTD4, EXT1, SUPT16H, SAMD13, SPON2, STRN4, TNS1, KLHL20, BEX3, MRPL39, SRPX2, HNRNPF, PRC1, CCNH, RAB5B, CA13, CIMAP1D, CYB5R1, KTN1, C1QL2, SETD9, CLCN2,
GYG2, SYT8, CACNA2D4, PDGFB, BRPF3, RFESD, CSF1R, DDX41, THAP12, USE1, TBC1D9B, SACM1L, AARD, NEUROG2, PCNA, COMMD8, TRADD, NXF3, GLB1L, DNAJC28, DTYMK, CCAR2, NISCH, PHF14, RNF180,
TAF9B, PCK2, TIMM50, LST1, BTN3A2, AMN, FBXO10, MKRN1, ADPRH, TNFSF14, FAM194C, EIF5B, DDA1, INHBE, FH, METAP2, CYFIP2, DCSTAMP, IL18R1, CYP2R1, FAM76A, FAXC, BCL11A, DYNLT5, BMP4,
USP12, HAO2, AMDHD1, SCGB2A2, YBEY, DCTN6, PVR, ZKSCAN7, RBM28, MAP1LC3B, SMIM19, MEGF11, GMPR, OR1Q1, BPNT1, TBCA, GALNTL5, SH3BGRL2, EIF2B2, NTRK2, CARD10, PIK3CA, PLEKHD1, RPS27A, ATP11B,
RGL3, FLVCR1, DMRTA1, PLOD2, CCDC38, CCND1, NUP43, CCDC141, GALNT16, CFL1, FAM27D1, ACOX2, PRDX3, STXBP1, CTNND1, ISX, BBC3, EAF2, FUT5, Q8NAS8, CCNG1, HUS1, ZMYND19, COPS5, MID1,
KRTAP27-1, PNKD, KXD1, INTS11, KLC2, HDGF, SENP6, TIPRL, POR, IDO1, MGST1, KLHDC4, RWDD2B, MORN4, CLTA, DNAH5, CIMAP3, QRICH2, BANK1, ATN1, TMEM252, TBC1D15, RFXANK, POMGNT2, JMJD1C,
SPOPL, ATG4A, CRACR2A, RET, NUP42, ADGRF4, GSX1, HTR2C, AFG1L, CCDC77, CAPN6, SLC25A4, ESAM, JAK2, FAM24A, SLC17A4, CALB2, PLEKHS1, GLYCTK, TOMM40L, SF1, NCKAP1L, YK004, CHSY3, LPA,
HMGB2, SRCAP, OR6N2, SMIM29, CHCHD2, MORC4, TEX26, DMP1, RHPN2, TREM2, TMEM98, ATP6V1C1, FKBP1A, MRPL58, NFE2, AGPS, ABHD2, LCMT2, POC5, OTOR, ZNF300, NRK, PSMD5, ZNF333, DGKD,
MDN1, COL17A1, TMEM120B, SPATA12, TMEM208, ABCB4, KATNIP, EXOSC9, METTL15, PIWIL4, PKD2L1, GGA3, ZNF22, CMTM6, LYSMD3, ZNF668, LOC100996378, CYP39A1, HIGD2A, TAF6, GKAP1, ADAMDEC1, ZNF626, JMY, GRK2,
SLX9, SAMD11, COX8C, KY, AGR2, NCOR2, PCTP, CSNK1G3, LTK, C1S, KALRN, HTR1E, TUBA3C, LYPD6B, PSME3IP1, CPNE8, RSPH4A, ST18, UGGT1, DPCD, ZDHHC11, ANXA3, SUGP2, EIF4G1, CPT1A,
PIM1, OR1S1, PPCS, HBA1, MIR1-1HG, BRS3, KYAT1, EPCIP, IKBKE-AS1, CIB3, PID1, CREB3L2, MAGED2, EMSY, SYMPK, NXPE2, PARM1, DYNLT4, FOXJ1, LRRC31, APBB2, ALKBH4, REXO1, DLGAP2, P2RX7,
EMILIN3, LAS1L, AGRP, SOX15, ASB6, TIMM13, HECTD4, KAT7, H2BC1, IMMP2L, ATP9B, ACCS, USP15, RPAP2, TMEM144, GHSR, TRIM2, ADSS2, VEPH1, NDUFB6, KLC1, SLX1B, JUNB, ADGRG5, GCG,
SPTLC3, ZSCAN5A, SDK1, CHRDL1, ST6GALNAC1, STRC, TMEM232, PBX1, QTGAL, IL17RD, ZBTB48, HIVEP1, ERP29, C22orf46P, S100A10, FSTL3, EXOC7, ADCY10, H1-2, VPS8, RPS11, GCSH, IFT56, OTX2, LONRF1,
PCNT, TPRKB, GPT2, CYP46A1, NFKBIE, PRPF40B, ACO2, TEP1, LTN1, ATP2B1, THBS4, LOC100506302, FSIP1, RPS9, AXIN2, CD101, MIGA1, SLC52A3, ALG2, NYAP1, GIPC3, EMC10, CSAD, AMPH, WDR55,
TMEM119, AP2A2, DEFB118, SH3PXD2B, TRAPPC1, CHMP1A, ATP6V0A2, ARHGAP17, CABP1, OR13C3, LSMEM2, ANXA11, FANK1, YAE1, MYL7, TCEAL6, C1orf162, SLC22A16, RNASE9, COG4, BEX1, NES, YS003, NSD2, PLA2G3,
TMTC2, RNMT, TXNIP, MTCH2, FHAD1, RASSF9, SNX14, CNTROB, TTLL1, AXDND1, SLC25A32, GRK6, RSBN1, CITED2, ANKRD33B, MED13L, RBM34, SLC29A1, TUBGCP3, OSCP1, TFPI, OR11H4, ZNF780B, RPS24, EIF3I,
SMG7, MCM9, GPNMB, PGAM1, ARL10, SELP, CT45A1, MPP7, BZW1, CLDN8, FAM227A, TMEM8B, AIMP2, BMP1, CHGA, B8ZZY5, BACE2, SMAD4, FOXP1, PRR12, SHTN1, SLC25A37, USPL1, RPS3A, NPAS3,
JSRP1, SRP19, PIP4P2, KLHDC1, PDZD8, APPL1, RFX1, SH2D6, RIMS4, PPP3CA, NAPG, KCNH2, MAP1A, ZBTB25, SPAST, TCFL5, MSR1, DAOA, VPS50, TBX18, IPO13, JAKMIP2, TDRD5, DHX9, SUFU,
SLC30A2, ADO, GLYATL2, CCDC34, ZBTB34, SUSD6, TFPT, PFAS, LPAR5, HIF1AN, ZNF397, RPS5, KANK2, ARK2N, VAT1, CKS2, NHERF4, GALNT6, ITIH3, MST1R, EME2, SAMD4A, RCN1, VSTM4, PNPLA6,
EIF3CL, CPB2, CHST7, ZNF518B, TMEM65, CBX5, RPL27, GRN, SSX2B, MED31, TSLIG1, MSX1, PRTG, TTLL13, GAS2L3, IFT57, NOSTRIN, ARHGEF15, PIP5KL1, CFAP221, GALNT11, SMC6, ARK2C, SH3BGR, KCNT2,
BRMS1L, ABR, ATF3, ATF1, RNF214, SLC20A2, TTYH3, RASSF2, THEMIS, CRIP2, DNAJC12, MAPK8IP3, LOC152586, BPIFB3, IGF2R, NOMO1, RNF38, RUSF1, TYMSOS, ITGA6, ZNF736, IL17RC, SYT15, CCDC182, LMNB1,
ABCA10, GPATCH2, SLC34A2, PPP6R3, SPATA25, GPR63, ZNF275, ANKAR, FYN, MYO3A, GTPBP2, ALDH1B1, ISG20L2, GRSF1, ST7L, MRRF, IP6K1, PITPNB, ZC3H12A, POTEF, ACTL9, P3H4, ZNF280A, SASH3, DDB1,
APH1A, BAG4, CPNE6, CIC, DRAM1, TTK, APLP1, RETSAT, PMAIP1, HIPK2, SUPT7L, CLSTN1, LXN, RAB1A, RBM19, EGFL7, UFM1, TRIM29, BRD9, TASL, CLDN9, NENF, SLC4A8, MOB1A, TTC1,
LIPG, SMARCD1, PTGER3, IQGAP3, VAMP8, TASP1, CDH7, VPS4A, FOXO1, KATNAL2, ARL16, C17orf58, TSPYL4, POLD1, SPTAN1, DNTT, LNPK, C1QTNF12, NT5M, USP13, ORC5, TBC1D20, IREB2, PTMA, LAMP2,
NDUFA8, PPP2CA, MIR9-1HG, BHLHE22, NDUFAF7, C8orf58, RP2, DCTN4, HJV, TBC1D16, STARD10, KRTAP24-1, CACNG5, RPL27A, THAP9, SPARC, RPS4Y2, GOPC, PPM1H, NOM1, MED20, ELL3, BRWD1, ATP6V1A, NRBP2,
TAF1A, TNFSF18, VXN, PEX2, CCDC12, N4BP1, ABCC3, P4HB, UEVLD, NXF1, CTNNA3, P2RX3, FLVCR2, CREBL2, CCDC158, ENGASE, IRGQ, SND1, TMED9, PFN4, CCNE2, KLF7, CPSF2, PEA15, TNFRSF1A,
PNMA8B, CLINT1, FOXM1, MOCS2, CFAP69, XRN1, B4GALNT2, TTC27, DUS1L, STX12, RNASE3, RAB39B, KIAA2013, WDR88, SYT16, KIF2C, PAQR7, TIGD3, C3, TRIM22, DAPL1, TRPV6, SNX30, H2BC13, MMP15,
C19orf81, BNIP3, ABHD18, DYNLRB2, KIAA0930, DAD1, POPDC1, TNFSF12, PTPA, TRPM4, ELOA, MSI1, SELENOH, ENTPD4, CENPE, RNF103, CALCRL, PPP1CA, DCAF5, RESP18, VGLL4, PPA2, SLC25A53, HDAC6, WNT10A,
ACSM4, RNF40, DNAJB4, GAB2, PPP1R14A, MAB21L4, MINK1, B4GALT3, NAPB, LRRC39, GNAQ, CCDC81, OAZ1, SLC23A1, UBE3D, VWA5A, MYBPC3, KLB, IK, MYH9, MPZL1, PHACTR4, IL12RB2, NPTXR, CEP89,
PTPRH, MAPKAPK5, BAZ1B, LINC01558, ABCC10, SAR1A, NR2F1, STK38, LAMTOR5, DCTN3, GAR1, USH1C, EIF4B, OXSM, TSKU, CSNK1E, SUSD4, LINC02691, IL1A, ACKR3, TMEM266, SECISBP2, RBM17, ZNF85, DEPDC5,
MSANTD2, SEM1, MAGEA8, PRDX1, SPRY1, LDLRAP1, OSGEPL1, EIF2AK1, AHSA1, EEF1E1, SCRT1, GFOD1, ATP13A5, ERC2, CCDC124, CRYZL1, ARHGAP32, VCF2, PMFBP1, IST1, FAP, GMEB2, HEMK1, ERICH5, LIN7C,
FHDC1, LMAN2L, MAPKBP1, KRTAP22-2, TMEM253, SLC38A11, HBP1, PRAM1, FRG2B, HLA-DRB5, TIMM8B, KLRG1, OR8S1, CDC14A, AFTPH, ZNF768, DCUN1D3, ECD, PCDH17, CSE1L, H2AX, RADIL, IFITM1, DNAJB14, MGP,
ELL2, MYO9B, RBP5, LRRTM1, PARP4, CD300LD-AS1, KNDC1, CRP, CCDC9, NBPF20, TEKT3, PIDD1, TAF1D, CEP162, CHD1, TXLNG, TARM1, MGAT3, TMEM141, KRT9, TM9SF2, C8orf44, RRAS2, RBM42, WDR12,
P2RY1, TRIM32, VCAN, ZNF394, MYEOV, BLTP1, GPD2, AACS, RAB11FIP5, ADCYAP1R1, SKI, ECT2L, FAM209A, C10orf88, IFT43, HOXC5, CRYL1, GREB1, UBE2G1, SMARCD3, MRPL14, CACNA1B, STXBP2, SCP2D1, USO1,
AP5M1, CYP20A1, RPL13A, NMRK1, RPS15A, B9A007, ATP6AP2, TCEA1, NAV3, DIAPH1, COL24A1, ZNF782, PLEKHA2, NPPC, VPS37C, EML4, TTC22, NDUFAF3, C2CD2, FGD4, TTC12, RHOH, SCN7A, CLMN, HSPB1,
SMAP2, ADAD2, TRIM58, TMBIM1, FJX1, PTPRK, DNAAF1, KIF5C, SCN4A, ZNF484, PRR30, CCDC78, COG5, LMAN2, DCP2, DNAJC9, LDAF1, MMP25, CCDC69, MAT2B, H2AC7, HSPA6, PCOLCE2, SSMEM1, PCP4,
SNAI1, NDUFB8, TUBE1, METTL6, E2F4, ARSB, ZFYVE1, EHBP1, OPTC, DNAJC7, COG8, GJA10, ALOX5, DBX1, RFX5, DNAI3, LOXL2, LCN8, LMNB2, OR5T2, LRRN4CL, CTC1, IDH1, ATE1, GPR45,
SLC1A4, PRDX5, TPD52L3, ZNF296, RHBDD1, SLIT3, ZNF24, FASTK, SHC2, ZNF80, DNM2, DTX3L, PLEKHG5, MRPL40, KM-PA-2, METTL14, LDHAL6A, UBE2D2, SLC43A1, ZNF177, BATF2, CNOT9, LEAP2, HCCS, COQ5,
DSG1, MDH1B, MRPL45, THOC1, FAM174A, CDH9, BCHE, LTBP2, GNAI1, FN3KRP, CFAP184, ITGA2, AADACL4, C8orf82, ZNF462, RGS17, KLF5, ATP1A1, NRCAM, HDAC3, PIK3CD, CAPN7, PLEKHM3, ARSD, SPAG8,
HGF, TFAP4, OR5L2, FAM193B, HDAC7, ICE2, CALHM1, GINS4, SDF2L1, SCAND3, MON1B, GLIPR1L2, IL17RB, TMEM17, VPS45, RPS19BP1, C18orf54, SLC30A10, DISP1, DNAI4, ELAC1, KCNC1, GREB1L, MRPS12, CCDC86,
GSDME, PSMD8, PSMB4, SCARF1, REST, MED1, SPA17, SELENOT, PGK1, LURAP1, CNIH4, CRY1, RBL2, ELK4, GNL3, YPEL4, RASA3, DKFZP667F0711, PPEF2, GATA4, TRPC7, CFAP210, GPX4, WT1, COX10,
MIER1, TBC1D4, TRAF6, FRMPD1, SOX30, FXR1, EIF2B3, MAFB, MRO, DCTPP1, TMPRSS7, SENP2, CENPF, KBTBD6, NPAP1, SLC12A8, RNF215, KCNA1, SETDB2, CDK2, DYNLT2B, XKR4, SOD2, TBCC, MRPS18A,
LHFPL4, ANKZF1, POM121C, HTR1F, GAP43, CPAMD8, SPOCK2, TRIP13, SF3B5, HINT2, IFNB1, CEP15, SOX6, FAM131C, H3C10, PPP1R12C, ANTKMT, ENTR1, PKP2, TFDP2, ADGRF3, TEX55, PDCD4, RAB21, RNF125,
WRAP53, MS4A7, DCTN5, RPL10, ANO8, DR1, PCDH19, I3L0A6, UNC5D, TMEM231, GOSR1, NCAN, PMM2, C1orf185, CEP112, GCC2, SPSB3, HPRT1, RSF1, INSM2, CAPN10, PCDHB10, IL4R, SRM, SACK1D,
EXOSC7, TRAF3, IFT38, MTMR11, TMEM230, IQCJ, TMEM242, LOH12CR2, SDR9C7, CLCN3, TET3, LY86, MFSD6L, IRS4, OVOL2, MMP24, TRA2B, TPGS2, SEPTIN10, DRC2, SEC24B, SUMO3, TAFA3, KCNH6, CD164L2,
KLHL6, IKBIP, UPRT, RGS19, BLOC1S4, RPN1, DDX20, ACSS3, CHD7, FBXL22, TAF5, GUK1, SPEF2, KIF12, NUDCD3, PRKG2, SEMA4C, TMEM175, TAF8, TTC7A, GPR153, ZNF420, ENO4, ATXN2L, UBE3A,
RBMS3, SCUBE2, SRARP, CISD2, SCAP, TTC9C, TOMM70, FLYWCH1, CYBC1, INTS14, ZNF548, RWDD1, ELOA3BP, RELN, ALDH6A1, TEX22, RASL12, RBM7, CPEB1, GEMIN5, PHGDH, STK17A, GPR50, SPATC1, CAB39,
GRIN2A, ARL6IP5, WDHD1, NEK8, TCL1B, NFYA, EFR3A, FIG4, AHDC1, CABIN1, STT3A, EFTUD2, KCNC4, ICA1L, OSBPL7, SNTA1, COPS3, SPATA9, CEP83, UBR3, MCTS1, CFAP299, PDIA5, WDR44, TMC6,
CASD1, DET1, SEPTIN4, ALDOB, WDR36, SNX15, TMEM248, ANO3, CANX, CNTN5, MDH2, KCNRG, NPY4R, NGFR, DBX2, TRANK1, METTL27, EGLN1, FYCO1, NOVA1, SLC5A5, OTOP3, ZNF696, SUB1, KCTD19,
NUDT4, SYNPO2L, PXK, KIF21A, DLK1, FAHD2B, LINC01561, MAU2, H1-7, EPX, SPAG16, CFAP251, C1orf159, EN1, MEOX1, IDI2, CDH3, EBP, POU3F4, RGS7, LSS, RGMA, DNAH17, BICDL1, LTBP4,
L3HYPDH, EXOC2, APOL4, COPE, IL5RA, CTBS, OGFRL1, GABPB2, DCDC2, IRF7, C4orf50, HSPA14, DKK3, LDLRAD1, TTC9B, DMTF1, CHRNA7, AGAP6, GNAT2, TVP23A, ACTR3B, DNAJB9, FAM25G, CASP4, SERP1,
KLK5, TSNAXIP1, JAZF1, MORC2, PRPF6, OFCC1, WDR5B, SEPTIN3, MBNL1, FOXRED1, SPANXD, FKBP1B, HTR4, CLOCK, ATP13A3, ST8SIA6, PPP4R3B, UBL4B, RANBP2, ZBTB3, SLC24A3, SLC10A3, ZNF552, ELOVL2, IFT20,
Q5XPU7, DUOXA1, TRAPPC6B, ATOH7, DSTN, ANKRD13B, PALS1, ALG1, CARM1, OBSCN-AS1, UCP2, SZT2, GRID2IP, CYLD, THOC6, STK35, WDFY1, CD247, ZFP90, TACC1, BLOC1S6, PPP2R5C, ERN1, TNFRSF12A, RPL23,
SELENOM, SPATA20, MAPK13, APOBEC3A, SPATA6, SLC26A1, ZNF773, GNG12, LRRC14, HEATR4, TMEM108, RNPEPL1, LRAT, MRPS14, CDYL, IRF2, OPA3, LDHA, POLR1F, RTCB, GAL3ST4, ALPG, NBPF14, PDIK1L, TMEM212,
CCDC175, XPO1, KLHDC2, MSRB2, CHRM2, ZNF572, NUDT12, TRAPPC14, RGS9BP, NFKBID, SAP18, CCDC140, SUPT3H, PABPN1, HSBP1, ZNF816, TAFA5, TEX44, CAPN2, CD276, DHX15, TBX5, CYRIA, ACE2, CEND1,
SLC39A6, GPR22, TRAPPC9, D6REZ9, THAP5, PNMA2, POPDC3, MAP3K19, SOWAHA, EAPP, MIF, MOSPD1, FRMD4B, ETFDH, KMT2A, UBLCP1, SNRNP40, PPAT, DLX6, ZDHHC11B, WDR33, FILIP1L, TUBB8, FHIT, FAM216A,
CCDC142, MRPL32, CRMP1, RNF141, GPR143, CAPNS1, USP1, SMAD7, PANK3, MVB12B, PPP1R8, CPEB4, INTS4, LOC728763, ARMH3, MCM7, ZC3H4, TIMM21, NEURL1B, TMUB1, PDXP, SAXO4, CRACD, RIOK1, PLCXD2,
SLC39A9, PEX5, B9A019, ZNF618, THG1L, GCNT3, XAGE2, ADPRM, KRT19, TNFRSF10A, BEST3, TRUB2, RTKN, CLIP1, FAXDC2, TAS2R42, PNLDC1, PSME1, MICALL2, AC092811, ENPP5, FAM120AOS, Q9P1D0, VRK1, AKR7A2,
RCOR3, RYR2, CYP7B1, PLCG1, RIC3, SSTR3, NXN, H3-4, SMARCAD1, LOC100128374, TLR9, FCAR, EIPR1, PFDN4, CCDC149, PIWIL1, CCT7, AHCYL1, NMUR1, BLTP3B, CELF2, GHDC, LRRC75B, NAXD, SNX2,
LZTS1, PLXNB2, MRTFB, SIPA1L3, RASD2, PCDHB7, APOO, LIX1, ASB8, SPIC, MYNN, ABRA, KAAG1, CKAP5, VAPB, TBKBP1, MRPL44, VPS13A, KLHDC8B, NUP54, GRM3, USP32, DHRS1, P2RY2, CCT6B,
CEBPZ, PDE6D, LMX1A, BMAL2, C21orf91, PLXNA2, ZNF575, MYO1H, VSX2, LINC01588, SPRYD7, PEX1, APBA2, TMEM121, TMEM62, ATG4C, ACOT11, IKBKG, SYTL4, C2orf68, ZNF562, FNBP1, SPATA31H1, ZNF322, IZUMO3,
DUS3L, RIOK3, IL1RAPL1, RIMS1, ATG5, CISH, ACOT12, CD5, CKAP2, UPK2, HSPA2, SNRPD2, ACYP2, BORCS6, DDIT4L, LRRC41, LAMB1, PRIMA1, UBE2F, CKAP2L, WAC, SACK1A, CCL14, HSPBAP1, ATL1,
BLTP3A, CDK11A, PYROXD2, CLEC12A, PLAC8, TGFA, COQ10B, PPP6C, DCAF12L1, DHCR7, HS1BP3, FOXA2, TMEM128, TRAPPC13, MIA3, ATMIN, KIF15, RAB39A, ATOSB, OAZ3, CALR, ANXA6, MSI2, GLUD1, COL19A1,
IRF2BPL, BAG6, FAM167A, H2BC18, MYO6, ZNF185, CLBA1, MSLN, CDC27, B3GAT2, CD8B, KRT73, CDC5L, HNRNPUL2, SS18L2, SRPK3, DEFB125, PPP6R1, SART3, PHC3, NCAPD3, LRP5, ENTPD8, BAG1, F2R,
TRPM2, CLEC4M, IFT70B, GPAT2, ARHGEF25, COX4I2, MARCHF1, UROC1, OTUD4, RIPK1, CD74, ATP5F1A, COA1, SUMO1, METTL16, CD1A, KIAA1586, FILIP1, PIAS1, MAP2K2, GCNT2, ZDHHC24, PRICKLE1, SIGLEC8, TCEA2,
PUS7, KCNK1, CHAF1A, CDH5, FHL2, MRPL41, ESR2, PDE4A, GIP, MRPL35, SERP2, GOLGA2, SUPT4H1, CEP68, SCPEP1, TPPP3, VWA5B1, CIMIP6, TPPP2, WSB1, ZNF268, TIMM17B, B4GALT6, MOCS1, ZWINT,
PGAM4, MCM3AP, OBSL1, NAALAD2, ALDH1L1, SLC25A20, NTPCR, CRBN, GAD2, PAPPA2, PPP1R15B, MS4A10, TNFRSF14, RHOT2, MAML3, FTCD, RP9, SERPINA7, TANK, RGS22, CCZ1B, FLYWCH2, TSR3, ATP13A2, AHR,
PTPN22, ABL2, RASSF8, AXL, RABEP1, ZFYVE16, SPART, GINS1, TLDC2, POLR2C, MRPS22, PLB1, WASF1, HIBADH, COL5A1, COG7, PSKH1, SCAF8, ANKS6, SF3A1, ANO2, DMAC2, DDX56, SUMF1, SFRP1,
SH3BGRL, VPS9D1, ZBED5, ANK1, CAV3, PRKACA, PSPC1, MED26, GAPVD1, IFNLR1, TPH1, TTC14, MRGPRE, IL36B, SNCG, TSPAN3, SRSF3, ESS2, TMEM131, PRCC, SLC36A1, SLC35F2, SIRPB2, N4BP2L1, RITA1,
RUVBL2, TMEM186, NOTCH3, TMEM164, SLC9B1, EFHC2, AHSA2P, ATOSA, ANKRD50, PLPBP, KLF2, ARHGAP35, PHF12, PTPN12, WHRN, MARK1, EXOC3L1, FIBIN, DOCK8-AS1, FABP3, LRRC53, ASIP, DACT2, ARMC1, REXO2,
CHEK2, SMARCC2, FBN1, TTC23L, ZNF436, C2CD2L, TSEN54, TRIM24, PHIP, FNDC7, TMTC1, STARD3, TCOF1, PDAP1, AURKAIP1, NDUFB9, GDF6, NUP153, BICRA, NLN, MAOB, BMPER, LIMCH1, SMG9, ANKRD20A4P,
MDS2, EDN3, SUDS3, GGA1, NRG4, ERVFRD-1, ZNF860, SEMG2, USP17L15, SERBP1, IER3IP1, PNMA1, CCNP, PRKCI, FCGBP, ABCC4, CGGBP1, NPC2, SESN2, TMEM47, TRIP4, AGPAT2, TNNC1, TIMCC, PLCXD1,
PHF23, MRAP, SYNPO, PHF11, SLC39A10, HHIP, HNRNPA2B1, PPP1R21, STON1, FAM174B, TMEM255A, NELL2, TFF3, NEK1, FOXN1, GEN1, ACER1, SSB, OSGIN2, LRRC52, CAMSAP3, GTF2H1, TRPV2, PDZK1, ECI1,
GSTP1, SQLE, NCBP1, USP48, ANKRD33, RILPL2, PTK2B, KAZALD1, IL4I1, ATP5PO, VASP, ANGPTL5, NHSL3, SLC35F3, ZNF343, MAPK11, CGRRF1, RDX, CLXN, SLC16A1, BAALC, FRMD1, STUB1, DNMT3B, KRT37,
SCD5, OFD1, PABPN1L, ARCN1, USP7, DAAM1, FNDC9, ZNF670, ZNF160, COX14, CAPN3, KCNG1, C7orf25, NPY, ANKRD55, SLC26A6, ZC2HC1B, ADAMTS18, PNP, ZNF329, LPCAT4, BBS2, POGZ, CEP152, ERCC6L,
TSPOAP1, MYO10, NDE1, CSF2RB, LNPEP, LRRC1, SDE2, RC3H2, TTC4, RIMKLA, LMF1, TFIP11, CAAP1, YQ037, AMIGO2, OLA1, WDR87, KRT18, DNAJB1, SDC4, SOWAHC, SRMS, EIF4EBP2, PLD4, C11ORF48,
RHEBL1, SSR1, RTL4, CCDC172, PPID, NOX1, Q9H3C3, ALOXE3, ACAD8, IBA57-DT, MXD1, PPP1R15A, NCAPD2, IL11RA, VAPA, POLR3K, HLCS, PRRG3, CDH6, REM1, COQ6, SHROOM4, LOC400891, CASP10, ZNF665,
PTPN18, SLPI, TNK1, C20orf144, BTG3, ACD, RARG, YAF2, SPINT1, MYO7B, GOLGA6C, CNNM3, NUCB2, PRPS1, IMMP1L, TUSC1, PPP1R14B, MRPL18, G5E958, SLC2A5, EXTL2, ZRANB2, ZFP28, PCMT1, NIPSNAP1
